Organism: Sus scrofa
Source: Gene Ontology annotations
Aspect: biological process
Evidence codes: IBA biological aspect of ancestor; IEA electronic annotation

Genes annotated directly (2):
- SLC25A42 (solute carrier family 25 member 42): involved in, IEA
- SLC25A16 (solute carrier family 25 member 16): involved in, IBA; IEA

GO term: mitochondrial coenzyme A transmembrane transport
The process in which coenzyme A is transported across a mitochondrial membrane, into or out of the mitochondrion.
Identifier: GO:1990559
Parent terms: is a coenzyme A transmembrane transport
